GO term: AMPA glutamate receptor clustering
Species: Drosophila melanogaster
Database: Gene Ontology annotations
Description: The glutamate receptor clustering process in which alpha-amino-3-hydroxy-5-methyl-4-isoxazole propionate (AMPA) receptors are localized to distinct domains in the cell membrane.
Identifier: GO:0097113
Synonyms: alpha-amino-3-hydroxy-5-methyl-4-isoxazole propionate selective glutamate receptor clustering; AMPA receptor clustering
Parent terms: is a glutamate receptor clustering; part of postsynaptic membrane organization
Aspect: biological process
Evidence codes: IMP mutant phenotype

Genes annotated directly (2):
- pod1 (pod1 coronin): involved in, IMP PMID:19812789
- Smn (survival motor neuron): involved in, IMP PMID:12783845
